Organism: Homo sapiens
Source: Enrichr library ARCHS4 IDG Coexp
Set type: genes whose expression correlates most with the named gene across public RNA-seq samples
Resource: http://amp.pharm.mssm.edu/archs4

Genes (299):
ACE2, ACSL5, ADAMDEC1, ADCY7, ADD3, ADGRG7, AHNAK, AKAP13, AKNA, ANKRD44, AOC1, APOBEC1, APOL6, ARFGEF1, ARHGAP30, ARHGAP45, ARHGEF1, ARHGEF18, ASXL2, ATM, ATP11B, ATP11C, ATP8B1, ATP8B2, B3GALT5,
BCL11B, BIRC6, BLTP1, BTN3A1, BTN3A3, BTNL3, BTNL8, C17orf78, CAB39, CARD11, CCDC121, CCDC69, CCDC88C, CCL25, CD200R1, CD247, CD28, CD3E, CD5, CD6, CDC42SE1, CDH17, CDHR2, CDHR5, CDK13,
CDKN1B, CDX1, CDX2, CEP350, CEP85L, CES2, CHD3, CHMP7, CHP2, CLCA1, CLIC5, CLRN3, CNOT1, CPO, CTB-133G6.1, CTD-2207O23.3, CTSS, CYLD, CYTH1, DDX17, DDX3X, DDX6, DEFA6, DENND11, DENND1B,
DENND2D, DENND4C, DMBT1, DOCK10, DOCK11, DOCK2, DOCK8, DTX3L, DYRK1A, ELK4, EMB, ENPEP, EPC2, EPCAM, ERAP1, ERBIN, EVL, FABP2, FABP6, FAM53B, FBXL3, FCGBP, FGL2, FOXN3, FYB1,
GAPDHP55, GBA3, GIMAP1, GIMAP4, GIMAP5, GIMAP8, GNA13, GPA33, GPBP1L1, GPR160, GPR65, GPRIN3, GUCA2A, GUCY2C, GVINP1, HAPSTR1, HECA, HELZ, HERC1, HIPK1, HIVEP2, HNF4G, IKZF1, IL10RA, IL16,
IL7R, IQGAP1, ISX, ITGA4, ITGAL, ITK, ITLN1, ITLN2, ITSN2, JADE2, JAK1, KAT6A, KCNA3, KDM2A, KDM7A, KHNYN, KIAA0040, KLF12, KLF13, KLF2, KLF3, KRT20, LEF1, LGALS4, LNPEP,
LPGAT1, LPP, LRRC19, LRRC66, MACF1, MALL, MALRD1, MAN2A1, MAP3K1, MAP3K2, MARF1, MBNL1, MED13, MEP1A, MEP1B, MGAM, MGAT4A, MIER3, MISP, MLLT6, MOGAT2, MPEG1, MTTP, MUC13, MUC17,
MUC2, MYO1A, NCKAP1L, NFATC3, NLRC3, NLRC5, NLRP6, NR1D2, NR2C2, NR3C2, NSD1, NSD3, NUDT16L2P, NUFIP2, OGT, OLFM4, OXNAD1, PANK3, PARP4, PARP8, PCF11, PCNX1, PHF3, PHGR1, PIK3IP1,
PLEKHF1, PLS1, PPP4R3A, PRDM2, PRKCH, PRR15L, PTPRC, PTPRJ, RALGAPB, RAPGEF6, RASA3, RASGRP1, RASGRP2, RASSF3, RBL2, RBP2, RCAN3, RESF1, RICTOR, RIPOR2, RNF169, RNFT1P3, RORA, RP1-37M3.8, RP11-1036E20.7,
RP11-1094M14.8, RP11-355K23B.1, RP11-393I2.2, RP11-488L18.4, RP11-564A8.8, RP11-686D22.10, SAMHD1, SCYL2, SEMA4D, SETD1B, SETX, SF3B1, SI, SLC10A2, SLC46A3, SLC5A1, SLC6A19, SLC7A6, SLFN5, SMC5, SMCHD1, SMG1, SNRK, SOS2, SP1,
SP3, SPATA13, SPG11, SPOPL, SPPL2A, SSH2, STARD5, STK38, STK4, STRN, SUCLG2, SULT1B1, SUN2, SYNE2, TAB2, TAOK1, TC2N, TCF7, TEP1, TM4SF20, TMC8, TMEM238L, TMEM63A, TMIGD1, TNKS2,
TRANK1, TRAPPC10, TSPAN8, TTN, TXNIP, UBR2, UGT2A3, UGT2B17, UHMK1, USP24, USP34, UTRN, VCPIP1, VPS13A, VPS13C, WDR82, WIPF1, XPNPEP2, XRN1, ZAP70, ZBTB1, ZDHHC20, ZNF831, ZZEF1

Gene list: DYRK2 IDG kinase ARCHS4 coexpression
